Organism: Mus musculus
Source: TFLink, small- and large-scale evidence

Targets (1):
- Myf5 (myogenic factor 5)

Transcription factor: Meox2 (mesenchyme homeobox 2)
